PMC9005964-DataSheet 1.xlsx-Sheet1-STAT5A STAT5A
Homo sapiens, Enrichr library Rummagene transcription factors

Study: PMC9005964
Set type: gene sets mined from supplementary tables of open-access papers
Resource: https://rummagene.com/

Genes (11):
- PDPK2P (3-phosphoinositide dependent protein kinase 2, pseudogene)
- NRAS (NRAS proto-oncogene, GTPase)
- ADCY9 (adenylate cyclase 9)
- PRKCB (protein kinase C beta)
- PDPK1 (3-phosphoinositide dependent protein kinase 1)
- AKT1 (AKT serine/threonine kinase 1)
- MTOR (mechanistic target of rapamycin kinase)
- RRM2 (ribonucleotide reductase regulatory subunit M2)
- ATG7 (autophagy related 7)
- VCAM1 (vascular cell adhesion molecule 1)
- ULK1 (unc-51 like autophagy activating kinase 1)
